FZD5
Homo sapiens, Harmonizome dataset Pathway Commons Protein-Protein Interactions

frizzled class receptor 5. Members of the 'frizzled' gene family encode 7-transmembrane domain proteins that are receptors for Wnt signaling proteins. The FZD5 protein is believed to be the receptor for the Wnt5A ligand. [provided by RefSeq, Jul 2008] (NCBI Entrez Gene Database, 7855)

Link: http://www.ncbi.nlm.nih.gov/gene/7855
Set type: interacting protein
Association: protein-protein associations from low-throughput or high-throughput protein-protein interaction data
Measurement: association by data aggregation

Genes (67):
GNG7, ROR2, USP8, SAG, ABI3BP, AP2A1, PARD6A, GNA15, GNG2, GNG5, LZTFL1, LRP6, CTNNB1, RPS6KA6, CLTC, WNT7A, GSK3B, DACT1, ZNRF3, GNG10, AP2A2, LRRK2, ARRB1, GNAQ, CLTA,
PIP5K1C, WNT3A, DVL3, AP2S1, WNT5A, PPP2R5A, GNB2, AP2B1, PIP5K1B, SCYL2, CSNK1G1, MYC, APC, GNB1, CAV1, GNB4, PITPNA, MAX, GNG4, GNA11, CLTB, ARR3, ARRB2, DVL1, PIP5K1A,
PI4K2A, GNA14, GOPC, GNB3, GNG8, RNF43, BAMBI, DVL2, GNG3, RGS2, GNG13, UBC, GNG12, AP2M1, AXIN1, LRP5, UBTD1
